primary piRNA processing
Gallus gallus, Gene Ontology annotations

The process involved in converting precursor piRNAs into non-overlapping, contiguous primary piRNAs (approximately 24-30-nt piRNAs with a preference for a 5' uridine (U) via the endonucleolytic activity of cytosolic PIWI. This may include pre-piRNA maturation of 3' ends by trimming and 2'-O-methylation.

Identifier: GO:0140990
Parent terms: is a piRNA processing
Aspect: biological process
Evidence codes: IEA electronic annotation; ISS sequence or structural similarity

Genes annotated directly (1):
- PIWIL1 (piwi like RNA-mediated gene silencing 1): involved in, ISS; IEA
